cerebral lymphoma
Homo sapiens, Harmonizome dataset DISEASES Text-mining Gene-Disease Association Evidence Scores

A cerebrum cancer that affects the lymph cells and derives_from the brain. (Human Disease Ontology, DOID_5815)

Set type: disease
Association: gene-disease associations from automated text-mining of biomedical literature
Measurement: association by text-mining

Genes (28):
OLIG1, CD4, SYNE1, SETD2, SETD1A, GZMA, OLIG2, HAVCR1, TCN2, NEFH, SMUG1, MAG, CYP2C9, MTR, CYP3A4, CD19, DHFR, CYP2D7, CBS, CYP2D6, TLR9, CD7, PPIG, BCO1, SST,
ADA, TIMP2, PRF1
